# mir182

Organism: Homo sapiens
Source: Harmonizome dataset GeneRIF Biological Term Annotations
Set type: biological term
Association: gene-biological term associations from literature-supported statements describing functions of genes
Measurement: association by literature curation

Genes (38):
BCL2, BRD7, CADM1, CCND2, CHL1, CREB1, CTNNB1, CTTN, FBXW7, FOXO1, FOXO3, GNA13, LRRC4, MIR145, MIR146A, MIR155, MIR182, MIR183, MIR200A, MIR203A, MIR21, MIR27A, MIR31, MIR381, MIR503,
MIR96, MITF, MTSS1, NAMPT, NDRG1, PDCD4, RASA1, RECK, RHOA, SATB2, SNAI2, SP1, TGFB1
